Organism: Homo sapiens
Source: Enrichr library PheWeb 2019
Set type: genes mapped to variants associated with a trait
Resource: http://pheweb.sph.umich.edu/

Genes (18):
AC099552.4 AKAP13 CCDC71L CCSAP CNTNAP5 COL6A5 COLEC12 CPXCR1 CTDSPL FRMD4B GABRG1 IGBP1 IRX1 NEDD1 NUP35 RP11-477N12.3 STIM2 ZNF195

Set: Prostatitis
